fatty acid alpha-oxidation
Schizosaccharomyces pombe, Gene Ontology annotations

A metabolic pathway by which 3-methyl branched fatty acids are degraded. These compounds are not degraded by the normal peroxisomal beta-oxidation pathway, because the 3-methyl blocks the dehydrogenation of the hydroxyl group by hydroxyacyl-CoA dehydrogenase. The 3-methyl branched fatty acid is converted in several steps to pristenic acid, which can then feed into the beta-oxidative pathway.

Identifier: GO:0001561
Parent terms: is a fatty acid catabolic process; is a fatty acid oxidation
Aspect: biological process
Evidence codes: IBA biological aspect of ancestor

Genes annotated directly (1):
- hac1 (2-hydroxyacyl-CoA lyase Hac1): involved in, IBA
